histone reader activity
Nakaseomyces glabratus CBS 138, Gene Ontology annotations

A chromatin adaptor activity that brings together a protein and a specific form of histone, either modified by a post-translational modification, or the unmodified form. Histone readers have roles in many processes, including in centromere function or in modulating the accessibility of cis-regulatory regions to the transcription machinery.

Identifier: GO:0140566
Synonyms: histone reader
Parent terms: is a chromatin-protein adaptor activity
Aspect: molecular function
Evidence codes: IEA electronic annotation

Genes annotated directly (2):
- CAGL0F02101g: enables, IEA
- CAGL0L08624g: enables, IEA
